# nucleolus (GO:0005730) (part 2 of 2)

Organism: Homo sapiens
Source: miEAA, GO Annotations indirect mature

microRNAs, continued:
hsa-miR-4721, hsa-miR-4722-3p, hsa-miR-4722-5p, hsa-miR-4723-3p, hsa-miR-4723-5p, hsa-miR-4724-3p, hsa-miR-4724-5p, hsa-miR-4725-3p, hsa-miR-4725-5p, hsa-miR-4726-3p, hsa-miR-4726-5p, hsa-miR-4727-3p, hsa-miR-4727-5p, hsa-miR-4728-3p, hsa-miR-4728-5p, hsa-miR-4729, hsa-miR-4731-3p, hsa-miR-4731-5p, hsa-miR-4732-3p, hsa-miR-4732-5p, hsa-miR-4733-3p, hsa-miR-4733-5p, hsa-miR-4734, hsa-miR-4735-3p, hsa-miR-4735-5p,
hsa-miR-4736, hsa-miR-4737, hsa-miR-4738-3p, hsa-miR-4738-5p, hsa-miR-4739, hsa-miR-4740-3p, hsa-miR-4740-5p, hsa-miR-4741, hsa-miR-4742-3p, hsa-miR-4742-5p, hsa-miR-4743-3p, hsa-miR-4743-5p, hsa-miR-4744, hsa-miR-4745-3p, hsa-miR-4745-5p, hsa-miR-4746-3p, hsa-miR-4746-5p, hsa-miR-4747-3p, hsa-miR-4747-5p, hsa-miR-4748, hsa-miR-4749-3p, hsa-miR-4749-5p, hsa-miR-4750-3p, hsa-miR-4750-5p, hsa-miR-4751,
hsa-miR-4752, hsa-miR-4753-3p, hsa-miR-4753-5p, hsa-miR-4755-3p, hsa-miR-4755-5p, hsa-miR-4756-3p, hsa-miR-4756-5p, hsa-miR-4757-5p, hsa-miR-4758-3p, hsa-miR-4758-5p, hsa-miR-4759, hsa-miR-4760-3p, hsa-miR-4760-5p, hsa-miR-4761-3p, hsa-miR-4761-5p, hsa-miR-4762-3p, hsa-miR-4762-5p, hsa-miR-4763-3p, hsa-miR-4763-5p, hsa-miR-4764-5p, hsa-miR-4765, hsa-miR-4766-3p, hsa-miR-4766-5p, hsa-miR-4767, hsa-miR-4768-3p,
hsa-miR-4768-5p, hsa-miR-4769-3p, hsa-miR-4769-5p, hsa-miR-4770, hsa-miR-4771, hsa-miR-4772-3p, hsa-miR-4772-5p, hsa-miR-4773, hsa-miR-4774-3p, hsa-miR-4774-5p, hsa-miR-4775, hsa-miR-4776-3p, hsa-miR-4776-5p, hsa-miR-4777-3p, hsa-miR-4777-5p, hsa-miR-4778-3p, hsa-miR-4778-5p, hsa-miR-4779, hsa-miR-4780, hsa-miR-4781-3p, hsa-miR-4781-5p, hsa-miR-4782-3p, hsa-miR-4782-5p, hsa-miR-4783-3p, hsa-miR-4783-5p,
hsa-miR-4784, hsa-miR-4785, hsa-miR-4786-3p, hsa-miR-4786-5p, hsa-miR-4787-3p, hsa-miR-4787-5p, hsa-miR-4789-3p, hsa-miR-4789-5p, hsa-miR-4790-3p, hsa-miR-4791, hsa-miR-4793-3p, hsa-miR-4793-5p, hsa-miR-4794, hsa-miR-4795-3p, hsa-miR-4795-5p, hsa-miR-4796-3p, hsa-miR-4796-5p, hsa-miR-4797-3p, hsa-miR-4797-5p, hsa-miR-4798-5p, hsa-miR-4799-3p, hsa-miR-4799-5p, hsa-miR-4800-5p, hsa-miR-4801, hsa-miR-4802-3p,
hsa-miR-4802-5p, hsa-miR-4803, hsa-miR-4804-3p, hsa-miR-483-3p, hsa-miR-483-5p, hsa-miR-484, hsa-miR-485-3p, hsa-miR-485-5p, hsa-miR-486-3p, hsa-miR-486-5p, hsa-miR-487a-3p, hsa-miR-487a-5p, hsa-miR-487b-3p, hsa-miR-487b-5p, hsa-miR-488-3p, hsa-miR-488-5p, hsa-miR-489-3p, hsa-miR-490-3p, hsa-miR-491-3p, hsa-miR-491-5p, hsa-miR-492, hsa-miR-493-3p, hsa-miR-493-5p, hsa-miR-494-3p, hsa-miR-494-5p,
hsa-miR-495-3p, hsa-miR-495-5p, hsa-miR-496, hsa-miR-497-3p, hsa-miR-497-5p, hsa-miR-498-5p, hsa-miR-4999-3p, hsa-miR-4999-5p, hsa-miR-499a-5p, hsa-miR-499b-3p, hsa-miR-499b-5p, hsa-miR-5000-3p, hsa-miR-5000-5p, hsa-miR-5001-3p, hsa-miR-5001-5p, hsa-miR-5002-3p, hsa-miR-5002-5p, hsa-miR-5003-3p, hsa-miR-5003-5p, hsa-miR-5004-3p, hsa-miR-5004-5p, hsa-miR-5006-3p, hsa-miR-5006-5p, hsa-miR-5007-3p, hsa-miR-5007-5p,
hsa-miR-5008-3p, hsa-miR-5008-5p, hsa-miR-5009-3p, hsa-miR-5009-5p, hsa-miR-500a-3p, hsa-miR-500a-5p, hsa-miR-500b-3p, hsa-miR-500b-5p, hsa-miR-501-3p, hsa-miR-501-5p, hsa-miR-5010-3p, hsa-miR-5010-5p, hsa-miR-5011-3p, hsa-miR-5011-5p, hsa-miR-502-3p, hsa-miR-502-5p, hsa-miR-503-3p, hsa-miR-503-5p, hsa-miR-504-3p, hsa-miR-504-5p, hsa-miR-5047, hsa-miR-505-3p, hsa-miR-505-5p, hsa-miR-506-3p, hsa-miR-506-5p,
hsa-miR-507, hsa-miR-508-3p, hsa-miR-508-5p, hsa-miR-5087, hsa-miR-5088-3p, hsa-miR-5088-5p, hsa-miR-5089-3p, hsa-miR-5089-5p, hsa-miR-509-3-5p, hsa-miR-509-3p, hsa-miR-509-5p, hsa-miR-5092, hsa-miR-5093, hsa-miR-5094, hsa-miR-510-3p, hsa-miR-510-5p, hsa-miR-5100, hsa-miR-511-3p, hsa-miR-511-5p, hsa-miR-512-3p, hsa-miR-512-5p, hsa-miR-513a-3p, hsa-miR-513a-5p, hsa-miR-513b-3p, hsa-miR-513b-5p,
hsa-miR-513c-3p, hsa-miR-513c-5p, hsa-miR-514a-3p, hsa-miR-514a-5p, hsa-miR-514b-3p, hsa-miR-514b-5p, hsa-miR-515-3p, hsa-miR-515-5p, hsa-miR-516a-3p, hsa-miR-516a-5p, hsa-miR-516b-3p, hsa-miR-516b-5p, hsa-miR-517-5p, hsa-miR-517a-3p, hsa-miR-517b-3p, hsa-miR-517c-3p, hsa-miR-5186, hsa-miR-5187-3p, hsa-miR-5187-5p, hsa-miR-5189-3p, hsa-miR-5189-5p, hsa-miR-518a-3p, hsa-miR-518a-5p, hsa-miR-518b, hsa-miR-518c-3p,
hsa-miR-518c-5p, hsa-miR-518d-3p, hsa-miR-518d-5p, hsa-miR-518e-5p, hsa-miR-518f-3p, hsa-miR-518f-5p, hsa-miR-5190, hsa-miR-5191, hsa-miR-5192, hsa-miR-5193, hsa-miR-5194, hsa-miR-5195-3p, hsa-miR-5195-5p, hsa-miR-5196-3p, hsa-miR-5196-5p, hsa-miR-5197-3p, hsa-miR-5197-5p, hsa-miR-519a-3p, hsa-miR-519a-5p, hsa-miR-519b-3p, hsa-miR-519b-5p, hsa-miR-519c-3p, hsa-miR-519c-5p, hsa-miR-519d-3p, hsa-miR-519d-5p,
hsa-miR-519e-3p, hsa-miR-519e-5p, hsa-miR-520a-3p, hsa-miR-520a-5p, hsa-miR-520b-3p, hsa-miR-520c-3p, hsa-miR-520c-5p, hsa-miR-520d-3p, hsa-miR-520d-5p, hsa-miR-520e-3p, hsa-miR-520f-3p, hsa-miR-520f-5p, hsa-miR-520g-3p, hsa-miR-520h, hsa-miR-521, hsa-miR-522-3p, hsa-miR-522-5p, hsa-miR-523-5p, hsa-miR-524-3p, hsa-miR-524-5p, hsa-miR-525-3p, hsa-miR-525-5p, hsa-miR-526a-5p, hsa-miR-526b-3p, hsa-miR-526b-5p,
hsa-miR-527, hsa-miR-532-3p, hsa-miR-532-5p, hsa-miR-539-3p, hsa-miR-539-5p, hsa-miR-541-3p, hsa-miR-541-5p, hsa-miR-542-3p, hsa-miR-543, hsa-miR-544a, hsa-miR-544b, hsa-miR-545-3p, hsa-miR-545-5p, hsa-miR-548a-3p, hsa-miR-548a-5p, hsa-miR-548aa, hsa-miR-548ab, hsa-miR-548ac, hsa-miR-548ad-3p, hsa-miR-548ad-5p, hsa-miR-548ae-3p, hsa-miR-548ae-5p, hsa-miR-548ag, hsa-miR-548ah-3p, hsa-miR-548ah-5p,
hsa-miR-548ai, hsa-miR-548aj-3p, hsa-miR-548aj-5p, hsa-miR-548ak, hsa-miR-548al, hsa-miR-548am-3p, hsa-miR-548am-5p, hsa-miR-548an, hsa-miR-548ao-3p, hsa-miR-548ao-5p, hsa-miR-548ap-3p, hsa-miR-548ap-5p, hsa-miR-548aq-3p, hsa-miR-548aq-5p, hsa-miR-548ar-3p, hsa-miR-548ar-5p, hsa-miR-548as-3p, hsa-miR-548as-5p, hsa-miR-548at-3p, hsa-miR-548at-5p, hsa-miR-548au-3p, hsa-miR-548au-5p, hsa-miR-548av-3p, hsa-miR-548av-5p, hsa-miR-548aw,
hsa-miR-548ax, hsa-miR-548ay-3p, hsa-miR-548ay-5p, hsa-miR-548az-3p, hsa-miR-548az-5p, hsa-miR-548b-3p, hsa-miR-548b-5p, hsa-miR-548ba, hsa-miR-548bb-3p, hsa-miR-548bb-5p, hsa-miR-548c-3p, hsa-miR-548c-5p, hsa-miR-548d-3p, hsa-miR-548d-5p, hsa-miR-548e-3p, hsa-miR-548e-5p, hsa-miR-548f-3p, hsa-miR-548f-5p, hsa-miR-548g-3p, hsa-miR-548g-5p, hsa-miR-548h-3p, hsa-miR-548h-5p, hsa-miR-548i, hsa-miR-548j-3p, hsa-miR-548j-5p,
hsa-miR-548k, hsa-miR-548l, hsa-miR-548m, hsa-miR-548n, hsa-miR-548o-3p, hsa-miR-548o-5p, hsa-miR-548p, hsa-miR-548q, hsa-miR-548s, hsa-miR-548t-3p, hsa-miR-548t-5p, hsa-miR-548u, hsa-miR-548v, hsa-miR-548w, hsa-miR-548x-3p, hsa-miR-548x-5p, hsa-miR-548y, hsa-miR-548z, hsa-miR-549a-3p, hsa-miR-550a-3-5p, hsa-miR-550a-3p, hsa-miR-550a-5p, hsa-miR-550b-2-5p, hsa-miR-551a, hsa-miR-551b-3p,
hsa-miR-551b-5p, hsa-miR-552-3p, hsa-miR-552-5p, hsa-miR-555, hsa-miR-556-3p, hsa-miR-556-5p, hsa-miR-557, hsa-miR-5571-3p, hsa-miR-5571-5p, hsa-miR-5572, hsa-miR-5579-3p, hsa-miR-5579-5p, hsa-miR-558, hsa-miR-5580-3p, hsa-miR-5580-5p, hsa-miR-5581-3p, hsa-miR-5581-5p, hsa-miR-5582-3p, hsa-miR-5582-5p, hsa-miR-5583-3p, hsa-miR-5584-3p, hsa-miR-5584-5p, hsa-miR-5585-3p, hsa-miR-5585-5p, hsa-miR-5586-3p,
hsa-miR-5586-5p, hsa-miR-5587-3p, hsa-miR-5587-5p, hsa-miR-5588-3p, hsa-miR-5588-5p, hsa-miR-5589-3p, hsa-miR-5589-5p, hsa-miR-559, hsa-miR-5590-3p, hsa-miR-5590-5p, hsa-miR-5591-3p, hsa-miR-5591-5p, hsa-miR-561-3p, hsa-miR-561-5p, hsa-miR-562, hsa-miR-563, hsa-miR-564, hsa-miR-567, hsa-miR-568, hsa-miR-5680, hsa-miR-5681a, hsa-miR-5681b, hsa-miR-5682, hsa-miR-5683, hsa-miR-5684,
hsa-miR-5685, hsa-miR-5687, hsa-miR-5688, hsa-miR-5689, hsa-miR-569, hsa-miR-5690, hsa-miR-5691, hsa-miR-5692a, hsa-miR-5692b, hsa-miR-5692c, hsa-miR-5693, hsa-miR-5694, hsa-miR-5695, hsa-miR-5696, hsa-miR-5697, hsa-miR-5698, hsa-miR-5699-3p, hsa-miR-5699-5p, hsa-miR-570-3p, hsa-miR-570-5p, hsa-miR-5700, hsa-miR-5701, hsa-miR-5702, hsa-miR-5703, hsa-miR-5704,
hsa-miR-5705, hsa-miR-5706, hsa-miR-5707, hsa-miR-571, hsa-miR-572, hsa-miR-573, hsa-miR-574-5p, hsa-miR-575, hsa-miR-576-3p, hsa-miR-576-5p, hsa-miR-577, hsa-miR-578, hsa-miR-5787, hsa-miR-579-3p, hsa-miR-580-3p, hsa-miR-580-5p, hsa-miR-581, hsa-miR-582-3p, hsa-miR-582-5p, hsa-miR-583, hsa-miR-584-3p, hsa-miR-584-5p, hsa-miR-585-3p, hsa-miR-585-5p, hsa-miR-586,
hsa-miR-587, hsa-miR-588, hsa-miR-589-3p, hsa-miR-589-5p, hsa-miR-590-3p, hsa-miR-590-5p, hsa-miR-591, hsa-miR-592, hsa-miR-593-3p, hsa-miR-593-5p, hsa-miR-595, hsa-miR-596, hsa-miR-597-3p, hsa-miR-597-5p, hsa-miR-598-3p, hsa-miR-599, hsa-miR-600, hsa-miR-601, hsa-miR-603, hsa-miR-604, hsa-miR-605-3p, hsa-miR-605-5p, hsa-miR-606, hsa-miR-6069, hsa-miR-607,
hsa-miR-6070, hsa-miR-6071, hsa-miR-6072, hsa-miR-6073, hsa-miR-6074, hsa-miR-6076, hsa-miR-6077, hsa-miR-6078, hsa-miR-6079, hsa-miR-608, hsa-miR-6080, hsa-miR-6081, hsa-miR-6083, hsa-miR-6085, hsa-miR-6086, hsa-miR-6088, hsa-miR-6089, hsa-miR-609, hsa-miR-6090, hsa-miR-610, hsa-miR-611, hsa-miR-612, hsa-miR-6124, hsa-miR-6125, hsa-miR-6126,
hsa-miR-6127, hsa-miR-6128, hsa-miR-6129, hsa-miR-613, hsa-miR-6130, hsa-miR-6131, hsa-miR-6132, hsa-miR-6133, hsa-miR-6134, hsa-miR-614, hsa-miR-615-3p, hsa-miR-615-5p, hsa-miR-616-3p, hsa-miR-616-5p, hsa-miR-6165, hsa-miR-617, hsa-miR-618, hsa-miR-619-3p, hsa-miR-619-5p, hsa-miR-620, hsa-miR-621, hsa-miR-622, hsa-miR-623, hsa-miR-624-3p, hsa-miR-624-5p,
hsa-miR-625-3p, hsa-miR-625-5p, hsa-miR-626, hsa-miR-627-3p, hsa-miR-627-5p, hsa-miR-628-3p, hsa-miR-628-5p, hsa-miR-629-3p, hsa-miR-629-5p, hsa-miR-630, hsa-miR-631, hsa-miR-632, hsa-miR-633, hsa-miR-634, hsa-miR-635, hsa-miR-636, hsa-miR-637, hsa-miR-638, hsa-miR-639, hsa-miR-640, hsa-miR-641, hsa-miR-642a-3p, hsa-miR-642a-5p, hsa-miR-642b-3p, hsa-miR-642b-5p,
hsa-miR-643, hsa-miR-644a, hsa-miR-645, hsa-miR-646, hsa-miR-647, hsa-miR-648, hsa-miR-649, hsa-miR-6499-3p, hsa-miR-6499-5p, hsa-miR-650, hsa-miR-6500-3p, hsa-miR-6500-5p, hsa-miR-6501-3p, hsa-miR-6501-5p, hsa-miR-6502-3p, hsa-miR-6503-5p, hsa-miR-6504-3p, hsa-miR-6504-5p, hsa-miR-6505-3p, hsa-miR-6505-5p, hsa-miR-6506-3p, hsa-miR-6506-5p, hsa-miR-6507-3p, hsa-miR-6507-5p, hsa-miR-6508-3p,
hsa-miR-6508-5p, hsa-miR-6509-3p, hsa-miR-6509-5p, hsa-miR-651-3p, hsa-miR-651-5p, hsa-miR-6510-3p, hsa-miR-6510-5p, hsa-miR-6511a-3p, hsa-miR-6511a-5p, hsa-miR-6511b-3p, hsa-miR-6511b-5p, hsa-miR-6512-3p, hsa-miR-6512-5p, hsa-miR-6513-3p, hsa-miR-6513-5p, hsa-miR-6514-3p, hsa-miR-6514-5p, hsa-miR-6515-3p, hsa-miR-6515-5p, hsa-miR-6516-3p, hsa-miR-6516-5p, hsa-miR-652-3p, hsa-miR-652-5p, hsa-miR-653-3p, hsa-miR-653-5p,
hsa-miR-654-3p, hsa-miR-654-5p, hsa-miR-655-3p, hsa-miR-655-5p, hsa-miR-656-3p, hsa-miR-656-5p, hsa-miR-657, hsa-miR-658, hsa-miR-659-3p, hsa-miR-659-5p, hsa-miR-660-3p, hsa-miR-661, hsa-miR-663a, hsa-miR-663b, hsa-miR-664a-3p, hsa-miR-664a-5p, hsa-miR-664b-3p, hsa-miR-665, hsa-miR-668-3p, hsa-miR-668-5p, hsa-miR-670-3p, hsa-miR-670-5p, hsa-miR-671-3p, hsa-miR-671-5p, hsa-miR-6715a-3p,
hsa-miR-6715b-3p, hsa-miR-6715b-5p, hsa-miR-6716-5p, hsa-miR-6717-5p, hsa-miR-6718-5p, hsa-miR-6719-3p, hsa-miR-6720-3p, hsa-miR-6720-5p, hsa-miR-6721-5p, hsa-miR-6722-3p, hsa-miR-6722-5p, hsa-miR-6724-5p, hsa-miR-6726-3p, hsa-miR-6726-5p, hsa-miR-6727-3p, hsa-miR-6728-3p, hsa-miR-6728-5p, hsa-miR-6729-3p, hsa-miR-6729-5p, hsa-miR-6730-3p, hsa-miR-6730-5p, hsa-miR-6731-3p, hsa-miR-6731-5p, hsa-miR-6732-3p, hsa-miR-6732-5p,
hsa-miR-6733-3p, hsa-miR-6733-5p, hsa-miR-6734-3p, hsa-miR-6734-5p, hsa-miR-6735-3p, hsa-miR-6735-5p, hsa-miR-6736-3p, hsa-miR-6736-5p, hsa-miR-6737-3p, hsa-miR-6737-5p, hsa-miR-6738-3p, hsa-miR-6738-5p, hsa-miR-6739-3p, hsa-miR-6739-5p, hsa-miR-6740-3p, hsa-miR-6740-5p, hsa-miR-6741-3p, hsa-miR-6741-5p, hsa-miR-6742-3p, hsa-miR-6742-5p, hsa-miR-6743-3p, hsa-miR-6743-5p, hsa-miR-6744-3p, hsa-miR-6744-5p, hsa-miR-6745,
hsa-miR-6746-3p, hsa-miR-6746-5p, hsa-miR-6747-3p, hsa-miR-6747-5p, hsa-miR-6748-3p, hsa-miR-6748-5p, hsa-miR-6749-3p, hsa-miR-6749-5p, hsa-miR-675-3p, hsa-miR-675-5p, hsa-miR-6750-3p, hsa-miR-6750-5p, hsa-miR-6751-3p, hsa-miR-6751-5p, hsa-miR-6752-3p, hsa-miR-6752-5p, hsa-miR-6753-3p, hsa-miR-6753-5p, hsa-miR-6754-3p, hsa-miR-6754-5p, hsa-miR-6755-5p, hsa-miR-6756-3p, hsa-miR-6756-5p, hsa-miR-6757-3p, hsa-miR-6757-5p,
hsa-miR-6758-3p, hsa-miR-6758-5p, hsa-miR-6759-3p, hsa-miR-6759-5p, hsa-miR-676-3p, hsa-miR-676-5p, hsa-miR-6760-3p, hsa-miR-6760-5p, hsa-miR-6761-5p, hsa-miR-6762-3p, hsa-miR-6762-5p, hsa-miR-6763-3p, hsa-miR-6763-5p, hsa-miR-6764-3p, hsa-miR-6764-5p, hsa-miR-6765-3p, hsa-miR-6765-5p, hsa-miR-6766-3p, hsa-miR-6766-5p, hsa-miR-6767-3p, hsa-miR-6768-3p, hsa-miR-6768-5p, hsa-miR-6769a-3p, hsa-miR-6769a-5p, hsa-miR-6769b-3p,
hsa-miR-6769b-5p, hsa-miR-6770-5p, hsa-miR-6771-3p, hsa-miR-6771-5p, hsa-miR-6772-3p, hsa-miR-6772-5p, hsa-miR-6773-3p, hsa-miR-6773-5p, hsa-miR-6774-5p, hsa-miR-6775-3p, hsa-miR-6776-3p, hsa-miR-6776-5p, hsa-miR-6777-3p, hsa-miR-6777-5p, hsa-miR-6778-3p, hsa-miR-6778-5p, hsa-miR-6779-3p, hsa-miR-6779-5p, hsa-miR-6780a-3p, hsa-miR-6780a-5p, hsa-miR-6780b-3p, hsa-miR-6780b-5p, hsa-miR-6781-3p, hsa-miR-6782-3p, hsa-miR-6782-5p,
hsa-miR-6783-3p, hsa-miR-6783-5p, hsa-miR-6784-3p, hsa-miR-6785-5p, hsa-miR-6786-5p, hsa-miR-6787-3p, hsa-miR-6787-5p, hsa-miR-6788-5p, hsa-miR-6789-3p, hsa-miR-6789-5p, hsa-miR-6790-3p, hsa-miR-6790-5p, hsa-miR-6791-3p, hsa-miR-6791-5p, hsa-miR-6792-3p, hsa-miR-6792-5p, hsa-miR-6793-3p, hsa-miR-6793-5p, hsa-miR-6794-3p, hsa-miR-6794-5p, hsa-miR-6795-3p, hsa-miR-6795-5p, hsa-miR-6796-3p, hsa-miR-6796-5p, hsa-miR-6797-3p,
hsa-miR-6797-5p, hsa-miR-6798-5p, hsa-miR-6799-3p, hsa-miR-6799-5p, hsa-miR-6800-3p, hsa-miR-6800-5p, hsa-miR-6801-3p, hsa-miR-6801-5p, hsa-miR-6802-3p, hsa-miR-6802-5p, hsa-miR-6803-3p, hsa-miR-6803-5p, hsa-miR-6804-3p, hsa-miR-6804-5p, hsa-miR-6805-3p, hsa-miR-6805-5p, hsa-miR-6806-3p, hsa-miR-6806-5p, hsa-miR-6807-3p, hsa-miR-6807-5p, hsa-miR-6808-3p, hsa-miR-6808-5p, hsa-miR-6809-3p, hsa-miR-6809-5p, hsa-miR-6810-3p,
hsa-miR-6810-5p, hsa-miR-6811-3p, hsa-miR-6811-5p, hsa-miR-6812-3p, hsa-miR-6812-5p, hsa-miR-6813-3p, hsa-miR-6813-5p, hsa-miR-6814-5p, hsa-miR-6815-3p, hsa-miR-6815-5p, hsa-miR-6816-3p, hsa-miR-6816-5p, hsa-miR-6817-3p, hsa-miR-6817-5p, hsa-miR-6818-3p, hsa-miR-6818-5p, hsa-miR-6819-3p, hsa-miR-6819-5p, hsa-miR-6820-3p, hsa-miR-6820-5p, hsa-miR-6821-3p, hsa-miR-6822-3p, hsa-miR-6822-5p, hsa-miR-6823-3p, hsa-miR-6823-5p,
hsa-miR-6824-3p, hsa-miR-6824-5p, hsa-miR-6825-5p, hsa-miR-6826-3p, hsa-miR-6826-5p, hsa-miR-6827-3p, hsa-miR-6827-5p, hsa-miR-6828-3p, hsa-miR-6828-5p, hsa-miR-6829-3p, hsa-miR-6829-5p, hsa-miR-6830-3p, hsa-miR-6830-5p, hsa-miR-6831-3p, hsa-miR-6831-5p, hsa-miR-6832-3p, hsa-miR-6832-5p, hsa-miR-6833-3p, hsa-miR-6833-5p, hsa-miR-6834-3p, hsa-miR-6834-5p, hsa-miR-6835-3p, hsa-miR-6835-5p, hsa-miR-6836-3p, hsa-miR-6836-5p,
hsa-miR-6837-3p, hsa-miR-6837-5p, hsa-miR-6838-3p, hsa-miR-6838-5p, hsa-miR-6839-3p, hsa-miR-6839-5p, hsa-miR-6840-3p, hsa-miR-6841-3p, hsa-miR-6841-5p, hsa-miR-6842-3p, hsa-miR-6842-5p, hsa-miR-6843-3p, hsa-miR-6844, hsa-miR-6845-3p, hsa-miR-6845-5p, hsa-miR-6846-3p, hsa-miR-6846-5p, hsa-miR-6847-3p, hsa-miR-6847-5p, hsa-miR-6848-3p, hsa-miR-6848-5p, hsa-miR-6849-3p, hsa-miR-6849-5p, hsa-miR-6850-3p, hsa-miR-6851-3p,
hsa-miR-6851-5p, hsa-miR-6852-3p, hsa-miR-6852-5p, hsa-miR-6853-3p, hsa-miR-6854-5p, hsa-miR-6855-3p, hsa-miR-6855-5p, hsa-miR-6856-3p, hsa-miR-6856-5p, hsa-miR-6857-3p, hsa-miR-6857-5p, hsa-miR-6858-3p, hsa-miR-6858-5p, hsa-miR-6859-3p, hsa-miR-6859-5p, hsa-miR-6860, hsa-miR-6861-3p, hsa-miR-6861-5p, hsa-miR-6862-3p, hsa-miR-6862-5p, hsa-miR-6863, hsa-miR-6864-3p, hsa-miR-6864-5p, hsa-miR-6865-3p, hsa-miR-6865-5p,
hsa-miR-6866-3p, hsa-miR-6866-5p, hsa-miR-6867-3p, hsa-miR-6867-5p, hsa-miR-6868-3p, hsa-miR-6868-5p, hsa-miR-6869-3p, hsa-miR-6869-5p, hsa-miR-6870-3p, hsa-miR-6870-5p, hsa-miR-6871-3p, hsa-miR-6871-5p, hsa-miR-6872-3p, hsa-miR-6873-3p, hsa-miR-6873-5p, hsa-miR-6874-3p, hsa-miR-6874-5p, hsa-miR-6875-3p, hsa-miR-6875-5p, hsa-miR-6876-3p, hsa-miR-6876-5p, hsa-miR-6877-3p, hsa-miR-6878-3p, hsa-miR-6878-5p, hsa-miR-6879-3p,
hsa-miR-6879-5p, hsa-miR-6880-5p, hsa-miR-6881-3p, hsa-miR-6882-3p, hsa-miR-6882-5p, hsa-miR-6883-3p, hsa-miR-6883-5p, hsa-miR-6884-3p, hsa-miR-6884-5p, hsa-miR-6885-3p, hsa-miR-6885-5p, hsa-miR-6886-3p, hsa-miR-6886-5p, hsa-miR-6887-3p, hsa-miR-6887-5p, hsa-miR-6888-3p, hsa-miR-6888-5p, hsa-miR-6889-5p, hsa-miR-6890-3p, hsa-miR-6890-5p, hsa-miR-6891-3p, hsa-miR-6891-5p, hsa-miR-6892-3p, hsa-miR-6892-5p, hsa-miR-6893-3p,
hsa-miR-6893-5p, hsa-miR-6894-3p, hsa-miR-6894-5p, hsa-miR-6895-3p, hsa-miR-6895-5p, hsa-miR-7-1-3p, hsa-miR-7-2-3p, hsa-miR-7-5p, hsa-miR-708-3p, hsa-miR-708-5p, hsa-miR-7106-3p, hsa-miR-7106-5p, hsa-miR-7107-3p, hsa-miR-7107-5p, hsa-miR-7108-3p, hsa-miR-7109-3p, hsa-miR-7109-5p, hsa-miR-711, hsa-miR-7110-3p, hsa-miR-7110-5p, hsa-miR-7111-3p, hsa-miR-7111-5p, hsa-miR-7112-3p, hsa-miR-7112-5p, hsa-miR-7113-3p,
hsa-miR-7113-5p, hsa-miR-7114-3p, hsa-miR-7114-5p, hsa-miR-7150, hsa-miR-7151-3p, hsa-miR-7151-5p, hsa-miR-7152-3p, hsa-miR-7152-5p, hsa-miR-7153-3p, hsa-miR-7153-5p, hsa-miR-7154-3p, hsa-miR-7154-5p, hsa-miR-7155-3p, hsa-miR-7155-5p, hsa-miR-7156-3p, hsa-miR-7156-5p, hsa-miR-7157-3p, hsa-miR-7157-5p, hsa-miR-7158-3p, hsa-miR-7158-5p, hsa-miR-7159-3p, hsa-miR-7159-5p, hsa-miR-7160-3p, hsa-miR-7160-5p, hsa-miR-7161-3p,
hsa-miR-7161-5p, hsa-miR-7162-3p, hsa-miR-7162-5p, hsa-miR-744-3p, hsa-miR-744-5p, hsa-miR-7515, hsa-miR-758-3p, hsa-miR-758-5p, hsa-miR-759, hsa-miR-760, hsa-miR-761, hsa-miR-762, hsa-miR-764, hsa-miR-765, hsa-miR-766-3p, hsa-miR-766-5p, hsa-miR-767-3p, hsa-miR-767-5p, hsa-miR-769-3p, hsa-miR-769-5p, hsa-miR-770-5p, hsa-miR-7702, hsa-miR-7703, hsa-miR-7704, hsa-miR-7705,
hsa-miR-7843-3p, hsa-miR-7843-5p, hsa-miR-7844-5p, hsa-miR-7845-5p, hsa-miR-7846-3p, hsa-miR-7847-3p, hsa-miR-7848-3p, hsa-miR-7849-3p, hsa-miR-7850-5p, hsa-miR-7851-3p, hsa-miR-7852-3p, hsa-miR-7853-5p, hsa-miR-7854-3p, hsa-miR-7855-5p, hsa-miR-7856-5p, hsa-miR-7973, hsa-miR-7974, hsa-miR-7976, hsa-miR-7977, hsa-miR-7978, hsa-miR-802, hsa-miR-8052, hsa-miR-8053, hsa-miR-8054, hsa-miR-8055,
hsa-miR-8056, hsa-miR-8057, hsa-miR-8058, hsa-miR-8059, hsa-miR-8060, hsa-miR-8061, hsa-miR-8062, hsa-miR-8063, hsa-miR-8064, hsa-miR-8065, hsa-miR-8066, hsa-miR-8067, hsa-miR-8068, hsa-miR-8069, hsa-miR-8070, hsa-miR-8071, hsa-miR-8073, hsa-miR-8074, hsa-miR-8075, hsa-miR-8076, hsa-miR-8077, hsa-miR-8078, hsa-miR-8079, hsa-miR-8080, hsa-miR-8081,
hsa-miR-8082, hsa-miR-8083, hsa-miR-8084, hsa-miR-8085, hsa-miR-8086, hsa-miR-8087, hsa-miR-8088, hsa-miR-8089, hsa-miR-8485, hsa-miR-873-3p, hsa-miR-873-5p, hsa-miR-874-3p, hsa-miR-874-5p, hsa-miR-875-3p, hsa-miR-875-5p, hsa-miR-876-3p, hsa-miR-876-5p, hsa-miR-877-3p, hsa-miR-877-5p, hsa-miR-885-3p, hsa-miR-885-5p, hsa-miR-887-3p, hsa-miR-887-5p, hsa-miR-888-3p, hsa-miR-888-5p,
hsa-miR-889-3p, hsa-miR-889-5p, hsa-miR-890, hsa-miR-891a-3p, hsa-miR-891b, hsa-miR-892a, hsa-miR-892b, hsa-miR-892c-3p, hsa-miR-892c-5p, hsa-miR-9-3p, hsa-miR-9-5p, hsa-miR-920, hsa-miR-921, hsa-miR-922, hsa-miR-924, hsa-miR-92a-1-5p, hsa-miR-92a-2-5p, hsa-miR-92a-3p, hsa-miR-92b-3p, hsa-miR-92b-5p, hsa-miR-93-3p, hsa-miR-93-5p, hsa-miR-935, hsa-miR-936, hsa-miR-937-5p,
hsa-miR-938, hsa-miR-939-3p, hsa-miR-939-5p, hsa-miR-940, hsa-miR-941, hsa-miR-942-3p, hsa-miR-942-5p, hsa-miR-943, hsa-miR-944, hsa-miR-95-3p, hsa-miR-95-5p, hsa-miR-9500, hsa-miR-96-3p, hsa-miR-96-5p, hsa-miR-98-3p, hsa-miR-98-5p, hsa-miR-99a-3p, hsa-miR-99a-5p, hsa-miR-99b-3p, hsa-miR-99b-5p
